2'-deoxyribonucleotide biosynthetic process
Sus scrofa, Gene Ontology annotations

The chemical reactions and pathways resulting in the formation of a 2'-deoxyribonucleotide, a compound consisting of 2'-deoxyribonucleoside (a base linked to a 2'-deoxyribose sugar) esterified with a phosphate group at either the 3' or 5'-hydroxyl group of the sugar.

Identifier: GO:0009265
Synonyms: 2'-deoxyribonucleotide anabolism; 2'-deoxyribonucleotide biosynthesis; 2'-deoxyribonucleotide formation; 2'-deoxyribonucleotide synthesis
Parent terms: is a nucleotide biosynthetic process; is a 2'-deoxyribonucleotide metabolic process; is a deoxyribose phosphate biosynthetic process
Child terms with annotated genes: purine deoxyribonucleotide biosynthetic process (4); deoxyribonucleoside triphosphate biosynthetic process (5); pyrimidine deoxyribonucleotide biosynthetic process (9)
Aspect: biological process
Evidence codes: IEA electronic annotation

Genes annotated directly (1):
- RRM1 (ribonucleotide reductase catalytic subunit M1): involved in, IEA

Further genes annotated to more specific terms (12):
- DTYMK (deoxythymidylate kinase)
- DGUOK (deoxyguanosine kinase)
- TK2 (thymidine kinase 2)
- SLC4A4 (solute carrier family 4 member 4)
- DUT (deoxyuridine triphosphatase)
- NME3 (NME/NM23 nucleoside diphosphate kinase 3)
- CMPK2 (cytidine/uridine monophosphate kinase 2)
- DCTD (dCMP deaminase)
- TK1 (thymidine kinase 1)
- CDADC1 (cytidine and dCMP deaminase domain containing 1)
- TYMS (thymidylate synthetase)
- ADK (adenosine kinase)
